# M2 macrophage, Kidney, Kidney cancer

Organism: Homo sapiens
Source: CellMarker 2.0
Tissue: Kidney
Condition: Kidney cancer

Marker genes (1):
- CD163 (CD163 molecule): experiment (PMID 32586940)

Cell Ontology: CL:0000890
Papers: Macrophage HIF-1α Is an Independent Prognostic Indicator in Kidney Cancer. Clinical cancer research : an official journal of the American Association for 2020 (PMID 32586940)
